# Chromosome 9 monosomy 9p

Organism: Homo sapiens
Source: Enrichr library Rare Diseases AutoRIF ARCHS4 Predictions
Set type: genes associated with a disease
Resource: https://amp.pharm.mssm.edu/geneshot/

Genes (200):
A2M AC005077.14 AC093642.5 ACSL4 ACSS3 ADAM32 ADAMTS2 ADAMTS7 ADGRA2 AFAP1 AFDN AFF4 AGT AHNAK AHSG AJUBA AKAP13 ANGPTL2 APOB APP ARHGEF17 ARHGEF40 ASGR1 ASGR2 ATP2B4
ATRN BPIFB2 C1RL C3 C4A CCDC183 CD248 CDC42BPB CDK13 CEMIP2 CEP192 CFI CHPF CHPF2 CHST15 CKAP4 CLIP2 COL16A1 COL1A1 COL27A1 COL3A1 COL4A2 COL5A1 COL5A2 COL6A1
COL6A2 CPD CPEB2 CREB3L2 CRLF1 CYB5R3 CYP46A1 DCHS1 DCLK3 DENND2B DENND5A DLC1 ECE1 EFEMP2 EHBP1 EMILIN1 EML4 EVC F2 F5 FILIP1L FKBP10 FMO5 FN1 FNDC3B
FOXP4 FSTL1 GPC3 H6PD HDLBP HEG1 HGSNAT HK2 HLF IFNL1 IGF2R IGFBP1 IGFBP2 IKBIP IL13RA1 ITGA1 ITIH2 ITIH3 KHNYN KIF13A KIRREL1 LAMA2 LAMA4 LAMB1 LAMB2
LAMC1 LRP1 LRP10 MAN1A1 MAP4K4 MATN3 MBNL3 MEGF8 MGRN1 MRC2 MST1P2 MXRA8 MYH9 NBR1 NDST1 NEDD9 NFE2L1 NID1 NKD1 NOMO1 NOTCH2 NOTUM NUMA1 OSMR P4HA1
P4HA2 PDGFRB PEG3 PLOD1 PLOD2 PRR11 PTK7 PTN PTPRK PTPRM PTPRS PTTG1IP PXDN PXDNL RAB11FIP5 RALGAPA1 RELN RERE RIC1 RNF213 RP11-123C5.5 RP11-34P1.4 RP11-552O4.2 RP11-574M7.1 RP11-586E1.1
RP11-903H12.5 RP11-91P24.1 RPS4XP5 RPS6KA3 RRBP1 SAMD4A SASH1 SDC2 SDK1 SEC23A SEMA4G SERPIND1 SERPINF1 SERPINF2 SERPINH1 SH3BP4 SH3PXD2A SLC12A4 SNX33 SORBS3 SPARC SPMIP3 SPTBN1 SSC5D STEAP4
SZT2 TBC1D20 TBC1D2B TET2 TGFBR2 TGFBR3 TGOLN2 TIMP2 TLN1 TM9SF4 TMEM63B TMEM65 TNS1 TRIOBP TSC22D2 TTYH3 UBE2H UGGT1 UTRN VEGFA VGLL3 VIM WDFY3 ZMIZ1 ZNF395
